# Btk/BTK

Organism: Homo sapiens
Source: PTMsigDB
Category: kinase substrate sites curated by PhosphoSitePlus

Substrates and sites (11):
- BMX (BMX non-receptor tyrosine kinase): Y216
- TEC (tec protein tyrosine kinase): Y206
- TIRAP (TIR domain containing adaptor protein): Y106; Y86; Y187
- BTK (Bruton tyrosine kinase): Y223; Y551
- ITK (IL2 inducible T cell kinase): Y180
- GTF2I (general transcription factor IIi): Y248; Y357; Y462
- IKZF1 (IKAROS family zinc finger 1): S214; S215
- NFKBIA (NFKB inhibitor alpha): Y305; Y289
- DDX41 (DEAD-box helicase 41): Y414
- PLCG2 (phospholipase C gamma 2): Y753; Y759; Y1217
- TP53 (tumor protein p53): S15
